# microphthalmia

Organism: Xenopus tropicalis
Source: Alliance of Genome Resources disease annotations
Evidence codes: IEA electronic annotation

An eye disease where one or both eyeballs are abnormally small.

Associated genes (22):
- adamts18 (ADAM metallopeptidase with thrombospondin type 1 motif 18): implicated via orthology, IEA based on ADAMTS18 (Hsa)
- arhgap6 (Rho GTPase activating protein 6): implicated via orthology, IEA based on Arhgap6 (Mmu)
- crim1 (cysteine rich transmembrane BMP regulator 1 (chordin-like)): implicated via orthology, IEA based on crim1 (Dre)
- cryba1 (crystallin beta A1): implicated via orthology, IEA based on Cryba1 (Rno)
- disp1 (dispatched RND transporter family member 1): implicated via orthology, IEA based on DISP1 (Hsa)
- gdf6 (growth differentiation factor 6): implicated via orthology, IEA based on gdf6a (Dre)
- gja1 (gap junction protein alpha 1): implicated via orthology, IEA based on GJA1 (Hsa)
- gja8 (gap junction protein alpha 8): implicated via orthology, IEA based on Gja8 (Rno)
- hccs (holocytochrome c synthase): implicated via orthology, IEA based on CYC3 (Sce), HCCS (Hsa), Hccs (Mmu)
- lrp5 (LDL receptor related protein 5): implicated via orthology, IEA based on LRP5 (Hsa)
- mab21l1 (mab-21-like 1): implicated via orthology, IEA based on mab-21 (Dme)
- mab21l2 (mab-21-like 2): implicated via orthology, IEA based on mab-21 (Dme)
- mfrp (membrane frizzled-related protein): implicated via orthology, IEA based on MFRP (Hsa)
- mid1 (midline 1): implicated via orthology, IEA based on Mid1 (Mmu)
- mitf (melanocyte inducing transcription factor): implicated via orthology, IEA based on MITF (Hsa)
- pax6 (paired box 6): implicated via orthology, IEA based on PAX6 (Hsa), Pax6 (Rno)
- ralbp1 (ralA binding protein 1): implicated via orthology, IEA based on Ralbp1 (Mmu)
- rbm24 (RNA binding motif protein 24): implicated via orthology, IEA based on rbm24a (Dre)
- smchd1 (structural maintenance of chromosomes flexible hinge domain containing 1): implicated via orthology, IEA based on SMCHD1 (Hsa)
- smg9 (SMG9 nonsense mediated mRNA decay factor): implicated via orthology, IEA based on SMG9 (Hsa)
- stau2 (staufen double-stranded RNA binding protein 2): implicated via orthology, IEA based on Stau2 (Rno)
- trpm3 (transient receptor potential cation channel, subfamily M, member 3): implicated via orthology, IEA based on Trpm3 (Mmu)

Further genes annotated to more specific terms (21):
- tmem98 (transmembrane protein 98)
- rax (retina and anterior neural fold homeobox)
- aldh1a3 (aldehyde dehydrogenase 1 family member A3)
- bmp4 (bone morphogenetic protein 4)
- six6 (SIX homeobox 6)
- sox2 (SRY-box 2)
- myrf (myelin regulatory factor)
- prss56 (serine protease 56)
- gdf3 (growth differentiation factor 3)
- stra6 (signaling receptor and transporter of retinol STRA6)
- bcor (BCL6 corepressor)
- naa10 (N(alpha)-acetyltransferase 10, NatA catalytic subunit)
- vsx2 (visual system homeobox 2)
- rarb (retinoic acid receptor beta)
- vax1 (ventral anterior homeobox 1)
- nhs (NHS actin remodeling regulator)
- otx2 (orthodenticle homeobox 2)
- hdac6 (histone deacetylase 6)
- alx1 (ALX homeobox 1)
- gdf1 (growth differentiation factor 1)
- hmgb3 (high mobility group box 3)

Identifier: DOID:10629
Synonyms: anophthalmia/microphthalmia; microphthalmos
Parent terms: is a eye disease; is a Eye Abnormalities
Child terms with annotated genes: nanophthalmos (4); optic disc anomalies with retinal and/or macular dystrophy (1); syndromic microphthalmia (12); isolated microphthalmia (8); frontonasal dysplasia 3 (1); cataract 40 (1); chondrodysplasia with platyspondyly, distinctive brachydactyly, hydrocephaly, and microphthalmia (1)
